Organism: Mus musculus
Source: MSigDB 2026.2.Mm, GO biological process

Members (5):
- Lipt2 (lipoyl(octanoyl) transferase 2 (putative))
- Lipt1 (lipoyltransferase 1)
- Ndufab1 (NADH:ubiquinone oxidoreductase subunit AB1)
- Bola3 (bolA family member 3)
- Lias (lipoic acid synthetase)

Set: GOBP_PROTEIN_LIPOYLATION
protein lipoylation
Exact source: GO:0009249
